PMC3108474__F2
Homo sapiens, Harmonizome dataset PFOCR Pathway Figure Associations 2024

Membrane type-MMPs regulate vascular cell signaling in cancer (Pathway Figure Optical Character Recognition, )

Study: PMC3108474
Link: https://pfocr.wikipathways.org/figures/PMC3108474__F2.html
Set type: pathway
Association: protein-pathway associations extracted from figures in published literature
Measurement: association by literature curation

Genes (8):
- HBEGF (heparin binding EGF like growth factor)
- MMP2 (matrix metallopeptidase 2)
- MMP9 (matrix metallopeptidase 9)
- MTOR (mechanistic target of rapamycin kinase)
- PDGFB (platelet derived growth factor subunit B)
- PDGFRB (platelet derived growth factor receptor beta)
- SRC (SRC proto-oncogene, non-receptor tyrosine kinase)
- TIMP2 (TIMP metallopeptidase inhibitor 2)
